BHLHE40 (basic helix-loop-helix family member e40) (part 2 of 4)
Homo sapiens, TFLink, small- and large-scale evidence

Targets, continued:
EDN1, EDN2, EDRF1, EEA1, EED, EEF1A1, EEF1A2, EEF1AKMT1, EEF1AKMT2, EEF1AKMT4, EEF1AKMT4-ECE2, EEF1B2, EEF1D, EEF1E1-BLOC1S5, EEF2, EEF2K, EEF2KMT, EEFSEC, EEIG1, EEIG2, EEPD1, EFCAB10, EFCAB11, EFCAB12, EFCAB13,
EFCAB14, EFCAB6, EFCAB7, EFEMP2, EFHB, EFHC1, EFHD1, EFHD2, EFL1, EFNA1, EFNA2, EFNA3, EFNA4, EFNA5, EFNB1, EFNB2, EFNB3, EFR3A, EFR3B, EFTUD2, EGFL7, EGFL8, EGFR, EGLN1, EGLN2,
EGLN3, EGR1, EGR2, EGR3, EGR4, EHBP1, EHBP1L1, EHD1, EHD2, EHD4, EHHADH, EHMT1, EHMT2, EI24, EID1, EID2, EID2B, EID3, EIF1, EIF1AD, EIF1AX, EIF1B, EIF2A, EIF2AK1, EIF2AK2,
EIF2AK3, EIF2AK4, EIF2B1, EIF2B2, EIF2B3, EIF2B4, EIF2B5, EIF2D, EIF2S1, EIF2S2, EIF2S3, EIF3A, EIF3B, EIF3D, EIF3E, EIF3F, EIF3G, EIF3H, EIF3J, EIF3K, EIF3M, EIF4A1, EIF4A2, EIF4A3, EIF4B,
EIF4E, EIF4E1B, EIF4E2, EIF4E3, EIF4EBP1, EIF4EBP2, EIF4EBP3, EIF4ENIF1, EIF4G1, EIF4G2, EIF4G3, EIF4H, EIF5, EIF5A, EIF5A2, EIF5B, EIF6, EIPR1, ELAC1, ELAC2, ELAPOR1, ELAPOR2, ELAVL1, ELAVL2, ELAVL3,
ELF1, ELF2, ELF3, ELF4, ELFN2, ELK1, ELK3, ELK4, ELL, ELL2, ELL3, ELMO1, ELMO2, ELMO3, ELMOD1, ELMOD2, ELMOD3, ELN, ELOA, ELOB, ELOC, ELOF1, ELOVL1, ELOVL2, ELOVL3,
ELOVL4, ELOVL5, ELOVL6, ELOVL7, ELP1, ELP2, ELP3, ELP4, ELP5, ELP6, EMC1, EMC10, EMC2, EMC3, EMC4, EMC6, EMC7, EMC8, EMC9, EMD, EME1, EME2, EMG1, EMID1, EMILIN1,
EMILIN2, EML1, EML2, EML3, EML4, EML5, EML6, EMP1, EMP2, EMP3, EMSY, EMX1, EMX2, EN1, EN2, ENAH, ENC1, ENDOD1, ENDOG, ENDOU, ENDOV, ENG, ENGASE, ENHO, ENKD1,
ENKUR, ENO1, ENO2, ENO3, ENO4, ENOPH1, ENOSF1, ENPP1, ENPP2, ENPP3, ENPP4, ENPP5, ENPP7, ENSA, ENTHD1, ENTPD1, ENTPD4, ENTPD5, ENTPD6, ENTPD7, ENTPD8, ENTR1, ENTREP1, ENTREP3, ENY2,
EOGT, EOLA1, EOLA2, EOMES, EP300, EP400, EP400P1, EPAS1, EPB41, EPB41L1, EPB41L2, EPB41L3, EPB41L4A, EPB41L4B, EPB41L5, EPB42, EPC1, EPC2, EPCAM, EPDR1, EPG5, EPHA1, EPHA10, EPHA2, EPHA3,
EPHA4, EPHA6, EPHA8, EPHB1, EPHB2, EPHB3, EPHB4, EPHB6, EPHX1, EPHX2, EPM2A, EPM2AIP1, EPN1, EPO, EPOP, EPOR, EPPK1, EPRS1, EPS15, EPS15L1, EPS8, EPS8L1, EPS8L2, EPS8L3, EPSTI1,
EPX, ERAL1, ERAP1, ERAP2, ERBB2, ERBB3, ERBIN, ERC1, ERC2, ERCC1, ERCC2, ERCC3, ERCC4, ERCC5, ERCC6, ERCC6L, ERCC6L2, ERCC8, EREG, ERF, ERFE, ERFL, ERG, ERG28, ERGIC1,
ERGIC2, ERGIC3, ERH, ERI1, ERI2, ERI3, ERICH1, ERICH3, ERICH4, ERLEC1, ERLIN1, ERLIN2, ERLN, ERMAP, ERMARD, ERMP1, ERN1, ERO1A, ERO1B, ERP29, ERP44, ERRFI1, ERVK3-1, ESAM, ESCO1,
ESD, ESF1, ESM1, ESPL1, ESPN, ESPNL, ESR2, ESRP2, ESRRA, ESRRG, ESS2, ESYT1, ESYT2, ESYT3, ETAA1, ETF1, ETFA, ETFB, ETFBKMT, ETFDH, ETFRF1, ETHE1, ETNK1, ETNK2, ETNPPL,
ETS1, ETS2, ETV1, ETV2, ETV3, ETV4, ETV5, ETV6, ETV7, EVA1A, EVA1B, EVA1C, EVC, EVC2, EVI2A, EVI5, EVI5L, EVL, EVPLL, EWSR1, EXD1, EXD2, EXD3, EXO1, EXO5,
EXOC1, EXOC2, EXOC3, EXOC3L1, EXOC3L2, EXOC3L4, EXOC4, EXOC5, EXOC6, EXOC6B, EXOC7, EXOC8, EXOG, EXOSC1, EXOSC10, EXOSC2, EXOSC3, EXOSC4, EXOSC5, EXOSC6, EXOSC7, EXOSC8, EXOSC9, EXT1, EXTL1,
EXTL2, EXTL3, EYA3, EYA4, EYS, EZH1, EZH2, EZR, F10, F11R, F12, F2, F2R, F2RL2, F2RL3, F3, F5, F7, F8, FA2H, FAABTP, FAAH, FAAH2, FAAP100, FAAP20,
FAAP24, FABP1, FABP3, FABP5, FABP9, FADD, FADS1, FADS2, FADS3, FADS6, FAF1, FAF2, FAH, FAHD1, FAHD2A, FAIM2, FAM107B, FAM110A, FAM110C, FAM111A, FAM111B, FAM114A2, FAM117A, FAM117B, FAM120A,
FAM120AOS, FAM120B, FAM120C, FAM124A, FAM124B, FAM131A, FAM131B, FAM131C, FAM133B, FAM13A, FAM13C, FAM149B1, FAM151B, FAM156A, FAM161A, FAM161B, FAM162A, FAM163B, FAM167A, FAM168A, FAM168B, FAM169A, FAM170B, FAM171A2, FAM171B,
FAM174A, FAM174B, FAM174C, FAM177A1, FAM178B, FAM180A, FAM184A, FAM184B, FAM185A, FAM187A, FAM193A, FAM193B, FAM199X, FAM204A, FAM20A, FAM20B, FAM20C, FAM216A, FAM217B, FAM218A, FAM219A, FAM219B, FAM220A, FAM221A, FAM222A,
FAM222B, FAM227A, FAM227B, FAM228B, FAM229A, FAM229B, FAM234A, FAM234B, FAM240C, FAM241B, FAM24B, FAM32A, FAM3A, FAM3C, FAM43A, FAM43B, FAM47E, FAM50A, FAM50B, FAM53A, FAM53B, FAM53C, FAM76A, FAM76B, FAM78A,
FAM78B, FAM81A, FAM86C1P, FAM89B, FAM8A1, FAM91A1, FAM9B, FAN1, FANCA, FANCB, FANCC, FANCD2, FANCE, FANCG, FANCI, FANCL, FANCM, FANK1, FAR1, FAR2, FARP1, FARP2, FARS2, FARSA, FARSB,
FAS, FASN, FASTK, FASTKD1, FASTKD2, FASTKD3, FASTKD4, FASTKD5, FAT1, FAT3, FAT4, FAU, FAXDC2, FBF1, FBH1, FBL, FBLIM1, FBLN2, FBLN7, FBN1, FBRS, FBRSL1, FBXL12, FBXL13, FBXL14,
FBXL16, FBXL17, FBXL18, FBXL19, FBXL2, FBXL20, FBXL4, FBXL5, FBXL6, FBXL8, FBXL9P, FBXO10, FBXO11, FBXO15, FBXO16, FBXO17, FBXO2, FBXO21, FBXO22, FBXO24, FBXO25, FBXO27, FBXO28, FBXO30, FBXO31,
FBXO32, FBXO33, FBXO34, FBXO36, FBXO38, FBXO4, FBXO41, FBXO42, FBXO44, FBXO45, FBXO46, FBXO48, FBXO5, FBXO6, FBXO7, FBXO8, FBXW11, FBXW2, FBXW4, FBXW5, FBXW7, FBXW8, FBXW9, FCER2, FCF1,
FCGRT, FCHO1, FCHO2, FCHSD2, FCMR, FCRL2, FCRL4, FCRL6, FCRLA, FCRLB, FCSK, FDPS, FDX1, FDX2, FDXR, FECH, FEM1A, FEM1B, FEN1, FER, FERMT2, FERMT3, FERRY3, FES, FEZ1,
FEZ2, FFAR2, FGA, FGD2, FGD3, FGD4, FGD6, FGF1, FGF11, FGF13, FGF16, FGF18, FGF20, FGF21, FGF22, FGF5, FGF7, FGF8, FGF9, FGFBP2, FGFR1, FGFR1OP2, FGFR2, FGFR3, FGFR4,
FGFRL1, FGGY, FGR, FH, FHAD1, FHIP1A, FHIP1B, FHIP2A, FHIP2B, FHIT, FHL1, FHL2, FHL3, FHOD1, FHOD3, FIBCD1, FIBP, FICD, FIG4, FIGN, FIGNL1, FILIP1L, FIMP1, FIP1L1, FIRRM,
FIS1, FITM2, FIZ1, FJX1, FKBP10, FKBP11, FKBP14, FKBP15, FKBP1A, FKBP1B, FKBP2, FKBP3, FKBP4, FKBP5, FKBP7, FKBP8, FKBP9, FKBPL, FKRP, FKSG49, FKTN, FLACC1, FLAD1, FLCN, FLI1,
FLII, FLNA, FLNB, FLNC, FLOT1, FLOT2, FLRT2, FLT1, FLT3, FLT3LG, FLT4, FLVCR1, FLVCR2, FLYWCH1, FLYWCH2, FMC1, FMN1, FMNL1, FMNL2, FMNL3, FMO4, FMO5, FMR1, FN1, FN3K,
FN3KRP, FNBP1, FNBP1L, FNBP4, FNDC1, FNDC10, FNDC11, FNDC3A, FNDC3B, FNDC4, FNDC5, FNDC8, FNIP1, FNIP2, FNTA, FNTB, FOCAD, FOLR3, FOS, FOSB, FOSL1, FOSL2, FOXA1, FOXA2, FOXA3,
FOXD1, FOXD3, FOXE3, FOXF1, FOXF2, FOXH1, FOXJ2, FOXJ3, FOXK1, FOXK2, FOXL1, FOXL2, FOXL2NB, FOXM1, FOXN2, FOXN3, FOXN4, FOXO1, FOXO3, FOXO4, FOXO6, FOXP1, FOXP2, FOXP4, FOXQ1,
FOXRED1, FOXRED2, FOXS1, FPGS, FPGT, FPR1, FRA10AC1, FRAS1, FRAT1, FRAT2, FRG1, FRMD3, FRMD4A, FRMD4B, FRMD5, FRMD6, FRMD8, FRMPD1, FRMPD2, FRRS1, FRRS1L, FRS2, FRS3, FRY, FRYL,
FSAF1, FSCN1, FSCN2, FSD1L, FSD2, FSIP1, FSIP2, FST, FSTL3, FSTL4, FTCD, FTCDNL1, FTH1, FTL, FTO, FTSJ1, FUBP1, FUBP3, FUCA1, FUCA2, FUNDC1, FUNDC2, FUOM, FUS, FUT1,
FUT4, FUT5, FUT7, FUT8, FUZ, FXN, FXR1, FXR2, FXYD1, FXYD2, FXYD4, FXYD5, FXYD6, FXYD7, FYCO1, FYN, FYRD1, FYTTD1, FZD1, FZD3, FZD4, FZD5, FZD6, FZD7, FZD8,
FZD9, FZR1, G0S2, G2E3, G3BP1, G3BP2, G6PC1, G6PC3, G6PD, GAA, GAB1, GAB2, GAB3, GABARAP, GABARAPL1, GABARAPL2, GABBR1, GABBR2, GABPA, GABPB1, GABPB2, GABRA4, GABRA5, GABRB1, GABRB2,
GABRB3, GABRE, GABRG3, GAD1, GADD45A, GADD45B, GADD45G, GADD45GIP1, GAK, GAL3ST2, GAL3ST4, GALC, GALE, GALK2, GALM, GALNS, GALNT1, GALNT10, GALNT11, GALNT12, GALNT13, GALNT14, GALNT15, GALNT16, GALNT18,
GALNT2, GALNT3, GALNT4, GALNT5, GALNT6, GALNT7, GALNT9, GALP, GALR2, GALT, GAMT, GAN, GANAB, GANC, GAP43, GAPDH, GAPVD1, GAR1, GAREM1, GAREM2, GARIN1A, GARIN5A, GARNL3, GARRE1, GARS1,
GART, GAS2, GAS2L1, GAS2L3, GAS7, GAST, GATA1, GATA2, GATA3, GATA4, GATA5, GATA6, GATAD1, GATAD2A, GATAD2B, GATB, GATC, GATD1, GATD3B, GATM, GBA1, GBA2, GBE1, GBF1, GBP4,
GBX1, GBX2, GCA, GCAT, GCC2, GCDH, GCFC2, GCH1, GCHFR, GCK, GCKR, GCLC, GCLM, GCN1, GCNT1, GCNT7, GCSAM, GCSAML, GCSH, GDA, GDAP1, GDAP2, GDE1, GDF1, GDF15,
GDF2, GDF5, GDF6, GDF7, GDF9, GDI1, GDI2, GDNF, GDPD1, GDPD4, GDPD5, GDPGP1, GEM, GEMIN4, GEMIN5, GEMIN6, GEMIN7, GEMIN8, GEN1, GET1, GET3, GET4, GFAP, GFER, GFI1,
GFI1B, GFM1, GFM2, GFOD1, GFOD2, GFPT1, GFPT2, GFUS, GFY, GGA1, GGA2, GGA3, GGACT, GGCT, GGCX, GGH, GGN, GGNBP2, GGPS1, GGT1, GGT6, GGT7, GHDC, GHITM, GHR,
GHRL, GID4, GID8, GIGYF1, GIGYF2, GIMAP2, GIMAP8, GIN1, GINM1, GINS1, GINS4, GIP, GIPC1, GIPC2, GIPR, GIT1, GIT2, GJA3, GJB3, GJC1, GJC3, GK, GK3, GK5, GKAP1,
GLA, GLB1, GLB1L, GLB1L2, GLB1L3, GLCCI1, GLCE, GLDC, GLDN, GLE1, GLG1, GLI1, GLI3, GLI4, GLIPR1, GLIPR2, GLIS1, GLIS2, GLIS3, GLMN, GLMP, GLO1, GLOD4, GLP2R, GLRX,
GLRX2, GLRX3, GLRX5, GLS, GLS2, GLT8D1, GLT8D2, GLTP, GLTPD2, GLUD1, GLYCTK, GLYR1, GM2A, GMCL1, GMDS, GMEB1, GMEB2, GMFB, GMFG, GMIP, GMNC, GMNN, GMPPA, GMPPB, GMPR,
GMPS, GNA11, GNA12, GNA13, GNA15, GNAI1, GNAI2, GNAI3, GNAL, GNAO1, GNAQ, GNAS, GNAT1, GNAT2, GNAZ, GNB1, GNB1L, GNB2, GNB4, GNB5, GNE, GNG10, GNG11, GNG12, GNG2,
GNG3, GNG4, GNG5, GNG7, GNGT2, GNL1, GNL2, GNL3, GNL3L, GNMT, GNPAT, GNPDA1, GNPDA2, GNPNAT1, GNPTAB, GNPTG, GNS, GOLGA1, GOLGA2, GOLGA3, GOLGA4, GOLGA5, GOLGA7, GOLGA8A, GOLGA8B,
GOLGA8M, GOLGB1, GOLIM4, GOLM2, GOLPH3, GOLPH3L, GOLT1A, GOLT1B, GON4L, GON7, GOPC, GORAB, GORASP1, GORASP2, GOSR1, GOSR2, GOT1, GOT2, GP1BB, GP6, GPAA1, GPALPP1, GPAM, GPANK1, GPAT3,
GPAT4, GPATCH11, GPATCH2, GPATCH2L, GPATCH3, GPATCH4, GPATCH8, GPBAR1, GPBP1, GPBP1L1, GPC1, GPC2, GPC6, GPCPD1, GPD1, GPD1L, GPD2, GPER1, GPHN, GPHRA, GPHRB, GPI, GPKOW, GPLD1, GPM6A,
GPM6B, GPN1, GPN2, GPN3, GPNMB, GPR101, GPR107, GPR108, GPR132, GPR135, GPR137, GPR137B, GPR137C, GPR143, GPR146, GPR15, GPR150, GPR155, GPR156, GPR157, GPR15LG, GPR160, GPR162, GPR171, GPR173,
GPR174, GPR176, GPR18, GPR180, GPR183, GPR19, GPR21, GPR3, GPR35, GPR37, GPR37L1, GPR39, GPR55, GPR83, GPRASP3, GPRC5A, GPRC5B, GPRC5C, GPRIN1, GPS1, GPS2, GPSM1, GPSM2, GPSM3, GPT,
GPT2, GPX1, GPX4, GRAMD1A, GRAMD1B, GRAMD1C, GRAMD2B, GRAMD4, GRAP2, GRB10, GRB14, GRB2, GRB7, GREB1, GREM2, GRHL1, GRHL3, GRHPR, GRIA2, GRID1, GRIFIN, GRIK4, GRIK5, GRIN1, GRIN2A,
GRIN2B, GRIN3B, GRINA, GRIPAP1, GRK1, GRK2, GRK3, GRK4, GRK5, GRK6, GRM4, GRM5, GRM6, GRM8, GRN, GRPEL1, GRPEL2, GRSF1, GRWD1, GSAP, GSDMA, GSDMB, GSDMD, GSDME, GSE1,
GSG1, GSK3A, GSK3B, GSKIP, GSN, GSPT1, GSR, GSS, GSTA4, GSTCD, GSTK1, GSTM3, GSTM4, GSTO2, GSTP1, GSTT4, GSTZ1, GTF2A1, GTF2A1L, GTF2A2, GTF2B, GTF2E1, GTF2E2, GTF2F1, GTF2F2,
GTF2H1, GTF2H3, GTF2H4, GTF2H5, GTF2I, GTF2IRD1, GTF3A, GTF3C1, GTF3C2, GTF3C3, GTF3C4, GTF3C5, GTF3C6, GTPBP1, GTPBP10, GTPBP2, GTPBP3, GTPBP4, GTPBP6, GTPBP8, GTSE1, GTSF1, GTSF1L, GUCA2A, GUCD1,
GUCY1A2, GUCY1B1, GUF1, GUK1, GULP1, GUSB, GVQW3, GXYLT1, GXYLT2, GYG1, GYG2, GYPA, GYPB, GYPC, GYS1, GZF1, H1-0, H1-10, H1-2, H1-4, H2AC11, H2AC12, H2AC14, H2AC18, H2AC20,
H2AC21, H2AC25, H2AC4, H2AC6, H2AC7, H2AJ, H2AX, H2AZ1, H2AZ2, H2BC11, H2BC14, H2BC15, H2BC21, H2BC26, H2BC3, H2BC4, H2BC5, H2BC9, H3-3A, H3C1, H4C1, H6PD, HAAO, HABP4, HACD1,
HACD2, HACD3, HACE1, HACL1, HACL2, HADH, HADHA, HADHB, HAGH, HAGHL, HAL, HAP1, HAPLN3, HAPSTR1, HARS1, HARS2, HAS1, HAS2, HAS3, HASPIN, HAT1, HAUS2, HAUS3, HAUS4, HAUS5,
HAUS6, HAUS7, HAUS8, HAVCR2, HAX1, HBD, HBEGF, HBP1, HBQ1, HBS1L, HCCS, HCFC1, HCFC1R1, HCFC2, HCK, HCLS1, HCN2, HCN3, HCRTR1, HCST, HDAC1, HDAC10, HDAC11, HDAC2, HDAC3,
HDAC4, HDAC5, HDAC6, HDAC7, HDAC8, HDAC9, HDDC3, HDGF, HDGFL2, HDHD2, HDHD5, HDIP1, HDLBP, HEATR1, HEATR5A, HEATR5B, HEBP2, HECA, HECTD1, HECTD3, HECTD4, HECW1, HECW2, HEG1, HELB,
HELQ, HELZ, HELZ2, HEMGN, HEMK1, HEMK2, HENMT1, HERC1, HERC3, HERC4, HERC5, HERC6, HERPUD1, HERPUD2, HES1, HES2, HES4, HES6, HES7, HESX1, HEXA, HEXB, HEXD, HEXIM1, HEXIM2,
HEY1, HEY2, HEYL, HFE, HGD, HGF, HGFAC, HGH1, HGS, HGSNAT, HHAT, HHEX, HHIP, HIBADH, HIBCH, HIC1, HID1, HIF1A, HIF1AN, HIGD1A, HIGD2A, HIGD2B, HIKESHI, HILPDA, HINFP,
HINT1, HINT2, HINT3, HIP1, HIP1R, HIPK1, HIPK2, HIPK3, HIRA, HIRIP3, HIVEP1, HIVEP2, HIVEP3, HJURP, HJV, HK1, HK2, HLA-A, HLA-B, HLA-C, HLA-DMA, HLA-DMB, HLA-DOA, HLA-DOB, HLA-DPA1,
HLA-DPB1, HLA-DQA1, HLA-DRA, HLA-DRB1, HLCS, HLF, HLTF, HM13, HMBOX1, HMBS, HMCES, HMCN1, HMCN2, HMG20A, HMG20B, HMGA1, HMGA2, HMGB1, HMGB2, HMGCL, HMGCR, HMGCS1, HMGN1, HMGN2, HMGN3,
HMGN4, HMGXB3, HMGXB4, HMMR, HMOX1, HMOX2, HMX3, HNF1A, HNF1B, HNF4A, HNF4G, HNRNPA0, HNRNPA1, HNRNPA2B1, HNRNPA3, HNRNPAB, HNRNPC, HNRNPD, HNRNPDL, HNRNPF, HNRNPH1, HNRNPH2, HNRNPH3, HNRNPK, HNRNPL,
HNRNPLL, HNRNPM, HNRNPR, HNRNPU, HNRNPUL1, HNRNPUL2, HNRNPUL2-BSCL2, HOGA1, HOMER1, HOMER2, HOMER3, HOMEZ, HOOK1, HOOK2, HOOK3, HOPX, HOXA1, HOXA2, HOXA4, HOXA5, HOXA6, HOXA7, HOXA9, HOXB2, HOXB3,
HOXB4, HOXB5, HOXB7, HOXB9, HOXC10, HOXC11, HOXC13, HOXC4, HOXC5, HOXC6, HOXC9, HOXD1, HOXD10, HOXD11, HOXD12, HP1BP3, HPCA, HPCAL1, HPD, HPDL, HPF1, HPGD, HPN, HPRT1, HPS1,
HPS3, HPS4, HPS5, HPS6, HPSE, HPX, HRAS, HRC, HRCT1, HRH1, HRH3, HRK, HROB, HS1BP3, HS2ST1, HS3ST2, HS3ST3A1, HS3ST3B1, HS3ST5, HS6ST1, HSBP1, HSBP1L1, HSCB, HSD11B1L, HSD11B2,
HSD17B1, HSD17B10, HSD17B11, HSD17B12, HSD17B14, HSD17B4, HSD17B6, HSD17B7, HSD17B8, HSD3B7, HSDL1, HSDL2, HSF1, HSF2, HSF2BP, HSF4, HSH2D, HSP90AA1, HSP90AB1, HSP90B1, HSPA12A, HSPA14, HSPA1A, HSPA1B, HSPA1L,
HSPA2, HSPA4, HSPA4L, HSPA5, HSPA6, HSPA8, HSPA9, HSPB1, HSPB2, HSPB2-C11orf52, HSPB3, HSPB6, HSPB7, HSPB9, HSPBAP1, HSPBP1, HSPD1, HSPE1, HSPE1-MOB4, HSPG2, HSPH1, HTATIP2, HTD2, HTR3D, HTR5A,
HTR7, HTRA2, HTT, HUS1, HUWE1, HYAL1, HYAL2, HYAL3, HYCC1, HYCC2, HYI, HYKK, HYOU1, IAH1, IARS1, IARS2, IBA57, IBTK, ICA1L, ICAM1, ICAM2, ICAM3, ICAM4, ICAM5, ICE1,
ICE2, ICMT, ID1, ID2, ID3, ID4, IDE, IDH1, IDH2, IDH3A, IDH3B, IDH3G, IDI1, IDNK, IDO2, IDS, IDUA, IER2, IER3, IER3IP1, IER5, IER5L, IFFO1, IFFO2, IFI16,
IFI27L1, IFI30, IFI35, IFI44L, IFI6, IFIH1, IFIT3, IFIT5, IFITM1, IFITM2, IFITM3, IFNAR1, IFNAR2, IFNGR1, IFNGR2, IFNLR1, IFRD1, IFRD2, IFT122, IFT140, IFT172, IFT20, IFT22, IFT25, IFT27,
IFT38, IFT46, IFT52, IFT54, IFT56, IFT57, IFT70A, IFT70B, IFT74, IFT80, IFT81, IFT88, IFTAP, IGBP1, IGDCC4, IGF1, IGF1R, IGF2BP1, IGF2BP2, IGF2BP3, IGF2R, IGFBP1, IGFBP2, IGFBP3, IGFBP6,
IGFBP7, IGFBPL1, IGFL4, IGFLR1, IGHD, IGHMBP2, IGHV1-24, IGHV1-46, IGHV2OR16-5, IGHV3-48, IGHV3-72, IGKV6D-41, IGLJ6, IGLV1-40, IGLV1-47, IGLV1-51, IGLV11-55, IGLV2-33, IGLV2-8, IGLV3-10, IGLV3-12, IGLV3-19, IGLV3-21, IGLV3-27, IGLV3-32,
IGLV4-69, IGLV6-57, IGLV9-49, IGSF11, IGSF23, IGSF3, IGSF9, IGSF9B, IHO1, IK, IKBIP, IKBKB, IKBKE, IKBKG, IKZF1, IKZF2, IKZF3, IKZF4, IKZF5, IL10, IL10RA, IL10RB, IL11RA, IL12A, IL12B,
IL12RB1, IL12RB2, IL13, IL13RA1, IL15, IL15RA, IL16, IL17B, IL17C, IL17D, IL17RA, IL17RB, IL17RC, IL17RD, IL18R1, IL18RAP, IL1R1, IL1RAP, IL1RN, IL20, IL20RB, IL21R, IL23A, IL23R, IL2RA,
IL2RB, IL2RG, IL31RA, IL32, IL34, IL3RA, IL40, IL4I1, IL4R, IL5, IL5RA, IL6R, IL6ST, IL7, IL7R, IL9R, ILDR1, ILDR2, ILF2, ILF3, ILK, ILKAP, ILRUN, IMMP1L, IMMP2L,
IMMT, IMP3, IMP4, IMPA1, IMPA2, IMPACT, IMPDH1, IMPDH2, INAFM1, INAFM2, INAVA, INCA1, INCENP, INF2, ING1, ING2, ING3, ING4, ING5, INHA, INHBA, INHBB, INHBE, INIP, INKA1,
INKA2, INO80, INO80B, INO80B-WBP1, INO80C, INO80D, INO80E, INPP1, INPP4A, INPP4B, INPP5A, INPP5B, INPP5D, INPP5F, INPP5J, INPP5K, INPPL1, INSIG1, INSIG2, INSM1, INSM2, INSR, INSRR, INTS1, INTS10,
INTS11, INTS12, INTS13, INTS14, INTS15, INTS2, INTS3, INTS4, INTS5, INTS6, INTS6L, INTS7, INTS9, INTU, INVS, IP6K1, IP6K2, IPMK, IPO11, IPO13, IPO4, IPO5, IPO7, IPO8, IPO9,
IPPK, IQANK1, IQCB1, IQCC, IQCE, IQCH, IQCK, IQCN, IQGAP2, IQGAP3, IQSEC1, IQSEC3, IQUB, IRAG2, IRAK1, IRAK1BP1, IRAK2, IRAK3, IRAK4, IREB2, IRF1, IRF2, IRF2BP1, IRF2BP2, IRF2BPL,
IRF3, IRF4, IRF5, IRF6, IRF7, IRF8, IRF9, IRGQ, IRS1, IRS2, IRS4, IRX5, ISCA1, ISCA2, ISCU, ISG15, ISG20, ISG20L2, ISL2, ISLR2, ISM1, ISM2, ISOC1, ISOC2, IST1,
ISX, ISY1, ISYNA1, ITCH, ITFG2, ITGA1, ITGA11, ITGA2B, ITGA3, ITGA4, ITGA5, ITGA6, ITGA7, ITGA9, ITGAD, ITGAE, ITGAL, ITGAM, ITGAV, ITGAX, ITGB1, ITGB1BP1, ITGB2, ITGB3BP, ITGB4,
ITGB5, ITGB6, ITGB7, ITGB8, ITGBL1, ITIH1, ITIH3, ITIH4, ITLN2, ITM2A, ITM2C, ITPK1, ITPKA, ITPKB, ITPKC, ITPR1, ITPR2, ITPRID2, ITPRIP, ITPRIPL1, ITPRIPL2, ITSN1, ITSN2, IVD, IVNS1ABP,
IWS1, IYD, IZUMO2, IZUMO4, JADE1, JADE2, JAG1, JAG2, JAK1, JAK2, JAK3, JAKMIP1, JAKMIP3, JAM2, JAM3, JAML, JARID2, JDP2, JKAMP, JMJD1C, JMJD4, JMJD6, JMJD7, JMJD8, JMY,
JOSD1, JOSD2, JPH2, JPH4, JPT1, JPT2, JRK, JRKL, JSRP1, JTB, JUN, JUNB, JUND, JUP, KANK1, KANK2, KANK3, KANK4, KANSL1, KANSL1L, KANSL2, KANSL3, KANTR, KASH5, KAT14,
KAT2A, KAT2B, KAT5, KAT6A, KAT6B, KAT7, KAT8, KATNA1, KATNAL1, KATNAL2, KATNB1, KATNBL1, KATNIP, KAZALD1, KAZN, KBTBD2, KBTBD3, KBTBD4, KBTBD6, KBTBD7, KBTBD8, KCMF1, KCNA10, KCNA6, KCNA7,
KCNAB2, KCNAB3, KCNB1, KCNC1, KCNC3, KCNC4, KCND1, KCND2, KCND3, KCNE4, KCNF1, KCNG3, KCNH1, KCNH2, KCNH3, KCNH4, KCNH7, KCNH8, KCNIP2, KCNIP3, KCNIP4, KCNJ11, KCNJ12, KCNJ2, KCNJ4,
KCNJ6, KCNK1, KCNK12, KCNK4, KCNK5, KCNK7, KCNMA1, KCNMB1, KCNMB4, KCNN1, KCNN2, KCNN3, KCNN4, KCNQ1, KCNQ2, KCNQ4, KCNQ5, KCNS2, KCNS3, KCNT1, KCP, KCTD1, KCTD10, KCTD11, KCTD12,
KCTD13, KCTD14, KCTD15, KCTD16, KCTD17, KCTD18, KCTD19, KCTD2, KCTD20, KCTD21, KCTD3, KCTD5, KCTD6, KCTD7, KCTD8, KCTD9, KDELR1, KDELR2, KDELR3, KDF1, KDM1A, KDM1B, KDM2A, KDM2B, KDM3A,
KDM3B, KDM4A, KDM4B, KDM4C, KDM4D, KDM5A, KDM5B, KDM5C, KDM6A, KDM6B, KDM7A, KDM8, KDSR, KEAP1, KEL, KHDC1, KHDRBS1, KHDRBS3, KHK, KHNYN, KHSRP, KIAA0040, KIAA0232, KIAA0319, KIAA0319L,
KIAA0408, KIAA0513, KIAA0586, KIAA0753, KIAA0825, KIAA0930, KIAA1143, KIAA1191, KIAA1217, KIAA1328, KIAA1549, KIAA1586, KIAA1614, KIAA1671, KIAA1958, KIAA2012, KIAA2013, KICS2, KIDINS220, KIF11, KIF12, KIF13A, KIF13B, KIF14, KIF15,
KIF16B, KIF17, KIF18A, KIF18B, KIF1A, KIF1B, KIF1C, KIF20B, KIF21A, KIF21B, KIF22, KIF23, KIF26B, KIF2A, KIF2C, KIF3A, KIF3B, KIF3C, KIF5B, KIF6, KIF7, KIF9, KIFAP3, KIFBP, KIFC1,
KIFC2, KIFC3, KIR2DL4, KIRREL1, KIRREL2, KISS1R, KIZ, KLC1, KLC2, KLC3, KLC4, KLF1, KLF10, KLF11, KLF13, KLF14, KLF15, KLF16, KLF2, KLF3, KLF4, KLF5, KLF6, KLF7, KLHDC1,
KLHDC10, KLHDC2, KLHDC3, KLHDC4, KLHDC8A, KLHDC8B, KLHDC9, KLHL11, KLHL12, KLHL17, KLHL18, KLHL2, KLHL20, KLHL21, KLHL22, KLHL23, KLHL24, KLHL26, KLHL27, KLHL28, KLHL29, KLHL32, KLHL35, KLHL36, KLHL38,
KLHL40, KLHL42, KLHL5, KLHL6, KLHL7, KLHL9, KLK12, KLK15, KLK2, KLK3, KLK8, KLLN, KLRD1, KLRG1, KLRK1, KMT2A, KMT2B, KMT2C, KMT2D, KMT2E, KMT5A, KMT5B, KMT5C, KNG1, KNL1,
KNOP1, KNTC1, KPNA1, KPNA2, KPNA3, KPNA4, KPNA5, KPNA6, KPNA7, KPNB1, KPRP, KPTN, KRABD2, KRABD3, KRABD4, KRAS, KRCC1, KREMEN1, KREMEN2, KRI1, KRIT1, KRR1, KRT13, KRT16, KRT17,
KRT18, KRT19, KRT3, KRT7, KRT77, KRT78, KRT79, KRT8, KRT80, KRTAP1-5, KRTAP10-2, KRTAP10-4, KRTAP10-5, KRTAP10-6, KRTAP2-3, KRTAP2-4, KRTAP4-8, KRTAP5-5, KRTAP5-9, KRTCAP2, KRTCAP3, KRTDAP, KSR1, KTI12, KTN1,
KXD1, KYAT1, KYAT3, L1CAM, L2HGDH, L3HYPDH, L3MBTL1, L3MBTL2, L3MBTL3, L3MBTL4, LACC1, LACTB, LACTB2, LAG3, LAGE3, LAIR1, LAMA1, LAMA3, LAMA4, LAMA5, LAMB1, LAMB2, LAMC1, LAMC3, LAMP1,
LAMP2, LAMTOR1, LAMTOR2, LAMTOR3, LAMTOR4, LAMTOR5, LANCL2, LAP3, LAPTM4A, LAPTM4B, LAPTM5, LARGE1, LARGE2, LARP1, LARP1B, LARP4, LARP4B, LARP7, LARS1, LARS2, LAS1L, LASP1, LASP1NB, LATS1, LATS2,
LAX1, LAYN, LBH, LBHD1, LBHD2, LBR, LBX2, LCA5, LCA5L, LCAT, LCE1B, LCE1E, LCE2A, LCE2B, LCE2D, LCE3A, LCK, LCLAT1, LCMT1, LCMT2, LCN10, LCN12, LCN15, LCN2, LCN8,
LCOR, LCORL, LCP1, LCTL, LDAF1, LDAH, LDB1, LDB2, LDHA, LDHB, LDHC, LDLR, LDLRAD1, LDLRAD2, LDLRAD4, LDLRAP1, LEF1, LEFTY1, LEFTY2, LEKR1, LEMD2, LEMD3, LENG1, LENG8, LEO1,
LEPR, LEPROT, LEPROTL1, LETM1, LETM2, LETMD1, LFNG, LGALS1, LGALS12, LGALS3BP, LGALS7, LGALS8, LGALS9C, LGALSL, LGI1, LGI3, LGI4, LGMN, LGR5, LHB, LHFPL1, LHFPL2, LHFPL3, LHFPL4, LHFPL5,
LHFPL6, LHPP, LHX1, LHX2, LHX4, LHX6, LHX9, LIAT1, LIF, LIG1, LIG3, LIG4, LILRA4, LILRB1, LILRB3, LIMA1, LIMD1, LIMD2, LIME1, LIMK2, LIMS1, LIMS2, LIN28B, LIN37, LIN52,
LIN54, LIN7B, LIN7C, LINC02694, LINC02898, LINC02914, LINC03040, LINGO1, LINS1, LIPA, LIPE, LIPG, LIPH, LIPT1, LIPT2, LITAF, LITAFD, LIX1L, LLGL1, LLGL2, LLPH, LMAN1, LMAN1L, LMAN2, LMAN2L,
LMBR1, LMBR1L, LMBRD1, LMBRD2, LMCD1, LMF2, LMLN, LMNA, LMNB1, LMNB2, LMNTD2, LMO2, LMO3, LMO4, LMO7, LMO7DN, LMOD1, LMTK1, LMTK2, LMTK3, LNP1, LNPEP, LNPK, LNX1, LNX2,
LOC101059915, LOC102723971, LOC102724159, LOC112694756, LOC400499, LOC402624, LOC441493, LONP1, LONP2, LONRF1, LONRF3, LOX, LOXHD1, LOXL1, LOXL3, LOXL4, LPAR1, LPAR2, LPAR5, LPCAT1, LPCAT3, LPCAT4, LPGAT1, LPIN1, LPIN2,
LPIN3, LPO, LPP, LPXN, LRAT, LRATD2, LRBA, LRCH1, LRCH3, LRCH4, LRFN2, LRFN4, LRG1, LRIF1, LRIG1, LRIG2, LRIG3, LRMDA, LRP1, LRP10, LRP11, LRP12, LRP2, LRP2BP, LRP3,
LRP4, LRP5, LRP5L, LRP6, LRP8, LRPAP1, LRPPRC, LRR1, LRRC1, LRRC14, LRRC14B, LRRC17, LRRC2, LRRC20, LRRC23, LRRC24, LRRC27, LRRC28, LRRC32, LRRC34, LRRC36, LRRC37A3, LRRC37B, LRRC3C, LRRC4,
LRRC40, LRRC41, LRRC42, LRRC43, LRRC45, LRRC46, LRRC47, LRRC49, LRRC56, LRRC57, LRRC58, LRRC59, LRRC61, LRRC63, LRRC7, LRRC71, LRRC74B, LRRC75B, LRRC8A, LRRC8B, LRRC8C, LRRC8D, LRRC8E, LRRC9, LRRCC1,
LRRD1, LRRFIP1, LRRFIP2, LRRIQ3, LRRK1, LRRK2, LRRN4CL, LRRTM2, LRRTM3, LRSAM1, LRTM2, LRTOMT, LRWD1, LSG1, LSM1, LSM10, LSM11, LSM12, LSM14A, LSM14B, LSM2, LSM4, LSM5, LSM6, LSM7,
LSM8, LSP1, LSR, LSS, LTA, LTA4H, LTAP1, LTB4R, LTBP1, LTBP2, LTBP3, LTBP4, LTBR, LTK, LTN1, LTO1, LTV1, LUC7L, LUC7L2, LUC7L3, LUM, LURAP1, LUZP1, LXN, LY6E,
LY6G5C, LY6K, LY75, LY86, LY9, LY96, LYAR, LYL1, LYLDT1, LYN, LYNX1, LYPD1, LYPD5, LYPD6, LYPLA1, LYPLA2, LYPLAL1, LYRM1, LYRM2, LYRM4, LYRM7, LYRM9, LYSET, LYSMD1, LYSMD3,
LYSMD4, LYST, LZIC, LZTFL1, LZTR1, LZTS2, LZTS3, M6PR, MAB21L2, MAB21L3, MAB21L4, MACC1, MACIR, MACO1, MACROD1, MACROH2A1, MACROH2A2, MAD1L1, MAD2L1, MAD2L1BP, MAD2L2, MADCAM1, MADD, MAEA, MAEL,
MAF, MAF1, MAFA, MAFB, MAFF, MAFG, MAFK, MAG, MAGEA12, MAGEB2, MAGED1, MAGED2, MAGEF1, MAGEH1, MAGEL2, MAGI1, MAGI2, MAGI3, MAGIX, MAGOH, MAGOHB, MAGT1, MAIP1, MAJIN, MAK,
MAK16, MAL, MAL2, MALSU1, MALT1, MAMDC4, MAML1, MAML2, MAML3, MAMLD1, MAMSTR, MAN1A1, MAN1A2, MAN1B1, MAN1C1, MAN2A1, MAN2A2, MAN2B2, MAN2C1, MANBA, MANBAL, MANEA, MANEAL, MANF, MANSC1,
MAOA, MAOB, MAP1A, MAP1B, MAP1LC3A, MAP1LC3B, MAP1LC3B2, MAP1S, MAP2, MAP2K1, MAP2K2, MAP2K3, MAP2K4, MAP2K5, MAP2K7, MAP3K1, MAP3K10, MAP3K11, MAP3K12, MAP3K13, MAP3K14, MAP3K15, MAP3K19, MAP3K2, MAP3K20,
MAP3K21, MAP3K3, MAP3K4, MAP3K5, MAP3K6, MAP3K7, MAP3K7CL, MAP3K8, MAP3K9, MAP4, MAP4K1, MAP4K2, MAP4K3, MAP4K4, MAP4K5, MAP6D1, MAP7D1, MAP7D2, MAP9, MAPDA, MAPK1, MAPK10, MAPK11, MAPK12, MAPK13,
MAPK14, MAPK1IP1L, MAPK3, MAPK6, MAPK7, MAPK8, MAPK8IP2, MAPK8IP3, MAPK9, MAPKAP1, MAPKAPK3, MAPKAPK5, MAPKBP1, MAPRE1, MAPRE2, MAPRE3, MAPT, MARCHF10, MARCHF2, MARCHF3, MARCHF4, MARCHF5, MARCHF6, MARCHF7, MARCHF8,
MARCHF9, MARCKS, MARCKSL1, MARCO, MARF1, MARK2, MARK3, MARK4, MARS1, MARS2, MARVELD1, MARVELD2, MAS1, MASP1, MASP2, MAST1, MAST2, MAST3, MAST4, MASTL, MAT1A, MAT2A, MAT2B, MATCAP1, MATCAP2,
MATK, MATR3, MAU2, MAVS, MAX, MAZ, MB, MB21D2, MBD1, MBD2, MBD3, MBD3L1, MBD4, MBD5, MBD6, MBIP, MBL2, MBLAC1, MBLAC2, MBNL1, MBNL2, MBNL3, MBOAT1, MBOAT2, MBOAT7,
MBP, MBTD1, MBTPS1, MBTPS2, MC1R, MC5R, MCAM, MCAT, MCC, MCCC1, MCCC2, MCEE, MCF2L, MCF2L2, MCFD2, MCHR1, MCIDAS, MCL1, MCM10, MCM2, MCM3, MCM3AP, MCM4, MCM5, MCM6,
MCM7, MCM8, MCM9, MCMBP, MCMDC2, MCOLN1, MCOLN2, MCOLN3, MCPH1, MCRIP1, MCRIP2, MCRS1, MCTP1, MCTP2, MCU, MCUB, MCUR1, MDC1, MDFI, MDFIC, MDGA1, MDGA2, MDH1, MDH1B, MDH2,
MDK, MDM2, MDM4, MDN1, MDP1, ME1, ME3, MEA1, MEAF6, MEAK7, MECOM, MECP2, MECR, MED10, MED11, MED13, MED13L, MED14, MED15, MED16, MED17, MED18, MED19, MED20, MED21,
MED22, MED23, MED24, MED25, MED26, MED28, MED29, MED31, MED4, MED8, MED9, MEF2A, MEF2B, MEF2C, MEF2D, MEGF10, MEGF6, MEGF8, MEGF9, MEIKIN, MEIOB, MEIOC, MEIS1, MEIS2, MEIS3,
MELK, MELTF, MEMO1, MEN1, MEOX1, MEPCE, MERTK, MESD, MESP2, MEST, MET, METAP1, METAP1D, METAP2, METRN, METRNL, METTL1, METTL13, METTL14, METTL15, METTL17, METTL18, METTL21A, METTL22, METTL23,
METTL25, METTL25B, METTL26, METTL27, METTL2A, METTL2B, METTL3, METTL4, METTL5, METTL8, METTL9, MEX3A, MEX3B, MEX3C, MEX3D, MFAP1, MFAP2, MFAP3, MFAP3L, MFAP4, MFF, MFGE8, MFHAS1, MFN1, MFN2,
MFNG, MFSD1, MFSD11, MFSD12, MFSD2A, MFSD6, MFSD8, MGA, MGAT1, MGAT2, MGAT3, MGAT4A, MGAT4B, MGAT5, MGAT5B, MGLL, MGME1, MGMT, MGRN1, MGST1, MGST2, MGST3, MIA, MIA2, MIA3,
MIB1, MIB2, MICAL2, MICAL3, MICALL1, MICALL2, MICB, MICOS10, MICOS10-NBL1, MICOS13, MICU1, MICU2, MICU3, MID1, MID1IP1, MIDEAS, MIDN, MIEF1, MIEF2, MIEN1, MIER1, MIF, MIF4GD, MIGA1, MIGA2,
MIIP, MIMS1, MIMS2, MINAR1, MINDY1, MINDY2, MINK1, MINPP1, MIOS, MIOX, MIPEP, MIPOL1, MIR1915HG, MIS18A, MIS18BP1, MISFA, MISO1, MISP3, MITD1, MITF, MIX23, MIXL1, MKKS, MKLN1, MKNK1,
MKNK2, MKRN1, MKRN2, MKRN2OS, MKRN3, MKS1, MKX, MLEC, MLF1, MLF2, MLH1, MLH3, MLKL, MLLT1, MLLT10, MLLT3, MLLT6, MLNR, MLST8, MLX, MLXIP, MLXIPL, MMAA, MMAB, MMACHC,
MMADHC, MMD, MMEL1, MMP1, MMP11, MMP14, MMP15, MMP16, MMP17, MMP2, MMP20, MMP23B, MMP24OS, MMP26, MMRN2, MMS19, MMUT, MNAT1, MND1, MNMIP1, MNS1, MNT, MNX1, MOAP1, MOB1A,
MOB1B, MOB3A, MOB3B, MOB3C, MOB4, MOBP, MOCOS, MOCS3, MOGAT3, MOGS, MOK, MON1B, MON2, MORC1, MORC2, MORC3, MORC4, MORF4L1, MORF4L2, MORN1, MORN2, MORN4, MORN5, MOSMO, MOSPD2,
MOSPD3, MOV10, MOV10L1, MPC1, MPC2, MPDU1, MPDZ, MPEG1, MPG, MPHOSPH10, MPHOSPH6, MPHOSPH8, MPHOSPH9, MPI, MPIG6B, MPLKIP, MPND, MPP1, MPP2, MPP7, MPRIP, MPST, MPV17, MPV17L, MPV17L2,
MPZ, MPZL3, MR1, MRAS, MRE11, MREG, MRFAP1, MRFAP1L1, MRGBP, MRGPRF, MRI1, MRM1, MRM2, MRM3, MRNIP, MROH1, MROH5, MROH6, MROH7, MROH8, MRPL1, MRPL10, MRPL11, MRPL12, MRPL14,
MRPL15, MRPL16, MRPL17, MRPL18, MRPL19, MRPL2, MRPL20, MRPL21, MRPL22, MRPL24, MRPL27, MRPL28, MRPL3, MRPL30, MRPL32, MRPL33, MRPL34, MRPL36, MRPL37, MRPL38, MRPL39, MRPL4, MRPL40, MRPL41, MRPL42
